GTEx eQTL 2025
Organism: Homo sapiens
Source: Harmonizome
Significance values for all gene-SNP pairs testing likelihood that SNP affects gene expression

LURAP1L (chr9_12758844_A_C_b38; SNP on Chromosome 9 (Genotype Tissue Expression, rs10809836))
CPSF1 (chr8_144404103_G_A_b38; SNP on Chromosome 8 (Genotype Tissue Expression, rs10096524))
TMC4 (chr19_54173068_T_C_b38; SNP on Chromosome 19 (Genotype Tissue Expression, rs641738))
GALNTL6 (chr7_71223518_A_G_b38; SNP on Chromosome 7 (Genotype Tissue Expression, rs12539391))
UBE2U (chr1_64191572_G_T_b38; SNP on Chromosome 1 (Genotype Tissue Expression, rs12025245))
PMS1 (chr2_189819942_T_A_b38; SNP on Chromosome 2 (Genotype Tissue Expression, rs5743047))
CITED4 (chr1_40889009_C_T_b38; SNP on Chromosome 1 (Genotype Tissue Expression, rs4660481))
TAS2R20, TAS2R43, TAS2R31 (chr12_11124159_C_G_b38; SNP on Chromosome 12 (Genotype Tissue Expression, rs35128418))
LYSMD2 (chr15_51735580_C_A_b38; SNP on Chromosome 15 (Genotype Tissue Expression, rs2077743))
USP15 (chr12_62380556_A_G_b38; SNP on Chromosome 12 (Genotype Tissue Expression, rs7970298))
SLC22A16 (chr6_110476223_T_G_b38; SNP on Chromosome 6 (Genotype Tissue Expression, rs368004823))
GOLGA8R (chr15_30784278_C_T_b38; SNP on Chromosome 15 (Genotype Tissue Expression, rs12904674))
AMZ2 (chr17_68252730_G_C_b38; SNP on Chromosome 17 (Genotype Tissue Expression, rs61696824))
OXLD1 (chr17_81664804_G_T_b38; SNP on Chromosome 17 (Genotype Tissue Expression, rs34631866))
SERGEF (chr11_18013058_C_G_b38; SNP on Chromosome 11 (Genotype Tissue Expression, rs3741201))
MRPL21 (chr11_68899730_A_C_b38; SNP on Chromosome 11 (Genotype Tissue Expression, rs636049))
TMPRSS4 (chr6_17394210_C_G_b38; SNP on Chromosome 6 (Genotype Tissue Expression, rs2223633))
AMPH (chr7_38470929_A_T_b38; SNP on Chromosome 7 (Genotype Tissue Expression, rs17171377))
KLHL5 (chr4_39116115_G_A_b38; SNP on Chromosome 4 (Genotype Tissue Expression, rs2890663))
TYW3 (chr1_74789807_A_G_b38; SNP on Chromosome 1 (Genotype Tissue Expression, rs1327088))
KSR1 (chr17_27378727_C_T_b38; SNP on Chromosome 17 (Genotype Tissue Expression, rs322185))
SPAG1 (chr8_100172860_A_T_b38; SNP on Chromosome 8 (Genotype Tissue Expression, rs2453653))
AFG2B (chr15_45376349_A_C_b38; SNP on Chromosome 15 (Genotype Tissue Expression, rs66528868))
CCDC125 (chr5_69285923_A_G_b38; SNP on Chromosome 5 (Genotype Tissue Expression, rs6862253))
RBL2 (chr16_53492639_C_T_b38; SNP on Chromosome 16 (Genotype Tissue Expression, rs9931702))
ZNF83 (chr19_52638372_G_A_b38; SNP on Chromosome 19 (Genotype Tissue Expression, rs657259))
CCDC57 (chr17_82196145_G_A_b38; SNP on Chromosome 17 (Genotype Tissue Expression, rs4641801))
PTPN5 (chr11_18807485_T_C_b38; SNP on Chromosome 11 (Genotype Tissue Expression, rs4488176))
RMDN1 (chr8_86388230_G_A_b38; SNP on Chromosome 8 (Genotype Tissue Expression, rs6471314))
NBPF3 (chr1_21450933_A_C_b38; SNP on Chromosome 1 (Genotype Tissue Expression, rs4654747))
